# Capsaicin

Organism: Homo sapiens
Source: Harmonizome dataset CTD Gene-Chemical Interactions
Set type: chemical
Association: gene-chemical associations by manual literature curation
Measurement: association by literature curation

A capsaicinoid that has formula C18H27NO3. (Chemical Entities of Biological Interest Ontology, CHEBI_3374)

Genes (280):
ABCA1, ABCB1, ADIPOQ, AHR, AIFM1, AKR1A1, AKR7A3, AKT1, ALB, ALOX5, AMN, AR, ATF3, ATF4, ATG5, ATM, ATP2A2, BAK1, BAX, BCL2, BCL2L1, BDKRB2, BDNF, BID, BIRC5,
CALCA, CALCB, CAMK2A, CASP2, CASP3, CASP4, CASP6, CASP7, CASP8, CASP9, CAT, CCK, CCL2, CCL20, CCL22, CCL3, CCNA2, CCNB1, CCND1, CCR4, CD80, CDK2, CDKN1A, CDKN1B, CEBPA,
CEBPB, CFL1, CFLAR, CFTR, CILK1, CNR1, CNTF, CNTFR, COX4I1, COX5A, CREB1, CSF2, CSNK2A1, CSNK2B, CTNNB1, CX3CL1, CXCL10, CXCL2, CXCL5, CXCL8, CXCR4, CYBB, CYP1A1, CYP1A2, CYP2C19,
CYP2C9, CYP2D6, CYP3A4, DDIT3, DUSP1, EDN1, EEF2, EGF, EGFR, EIF2A, EIF2S1, ENO2, ENPP2, EPOR, ERBB2, ERN1, ERRFI1, ETFA, F2, F2RL1, FABP4, FADD, FAS, FASLG, FGF2,
FGFBP1, FGFR1, FGL1, FOS, FOSL1, FSTL1, GAL, GAPDH, GAST, GCG, GCH1, GDF15, GFAP, GFRA1, GFRA2, GH1, GHR, GHRL, GLUD1, GOT1, GPT, GRIA1, GRIN1, GRIN2B, GSK3B,
GSR, GZMA, H2AX, H6PD, HBG1, HCRT, HMOX1, HSP90B1, HSPA5, HTR1B, HTR1D, HTR1F, IDE, IFNG, IGF1, IL10, IL13, IL1A, IL1B, IL2, IL3, IL4, IL5, IL6, IL6ST,
INHBA, INS, JAK1, JUN, KLK3, KNG1, LEP, LGALS1, LRP1, LTF, MAP3K7, MAPK1, MAPK14, MAPK3, MAPK7, MAPK8, MAPK9, MDH1, MDM2, MIF, MMP1, MMP12, MMP13, MMP2, MMP9,
MPO, MTOR, MUC5AC, MUC5B, MUSK, MYL1, NFATC4, NFE2L2, NFKBIA, NGF, NGFR, NOS1, NOS2, NOS3, NOX3, NPY, NPY1R, NQO1, NQO2, NRP1, NTRK1, OPRL1, OPRM1, P2RY2, PARP1,
PDGFA, PDYN, PGM1, PHB2, PIK3R1, PLA2G4A, PLIN2, POMC, POR, PPARG, PPP1R12A, PPP3CA, PRDX1, PRDX6, PRKAA1, PRKACA, PRKCA, PRKCD, PRKCE, PRKDC, PRLR, PROK1, PROK2, PROKR1, PTGS2,
PTK2, RELA, RETN, RETNLB, RPS6KA3, RPS6KB1, S100B, SCN10A, SELE, SELL, SLC22A2, SOD2, SP1, SPP1, SRC, SST, STAT1, STAT3, STEAP3, SUMO4, TAC1, TACR1, TACR2, TAL1, TEK,
TGFA, TGFB1, TGFB2, TGFB3, TIMP1, TIMP2, TIMP3, TLR4, TNF, TNFRSF10A, TNFRSF10B, TNFRSF19, TNFRSF1A, TNFSF10, TP53, TPI1, TRPA1, TRPV1, TRPV6, UCP1, UCP2, UCP3, UGT1A1, UGT1A10, UGT1A7,
UGT1A8, UGT1A9, VCAM1, VEGFA, VIM

Link: http://ctdbase.org/detail.go?type=chem&acc=D002211
